Organism: Caenorhabditis elegans
Source: WormBase anatomy annotations

Genes expressed here (16):
- ser-3 (G-protein coupled receptors family 1 profile domain-containing protein): WBPaper00028562
- ver-1 (Protein ver-1): uncertain, WBPaper00005430
- ztf-16 (Zinc finger protein ztf-16): WBPaper00040681
- ahr-1 (Aryl hydrocarbon receptor protein 1): WBPaper00013450
- inx-5 (Innexin-5): WBPaper00034741
- alr-1 (Homeobox ARX homolog alr-1): WBPaper00026656
- daf-6 (SSD domain-containing protein): WBPaper00025237
- lin-44 (Abnormal cell lineage protein 44): WBPaper00038522
- trak-1 (HAP1 N-terminal domain-containing protein): WBPaper00031987
- unc-73 (CRAL-TRIO domain-containing protein;DH domain-containing protein;Rho guanine nucleotide exchange factor 26;Triple functional domain protein): WBPaper00003027
- unc-53 (Adapter protein unc-53;Calponin-homology (CH) domain-containing protein): WBPaper00005353 | uncertain, WBPaper00005353
- hlh-29 (BHLH domain-containing protein): WBPaper00029063
- pnc-1 (nicotinamidase): WBPaper00045161
- wrt-5 (Warthog protein 5): WBPaper00003717
- lite-1 (High-energy light unresponsive protein 1): WBPaper00046411
- mab-31 (Male abnormal protein mab-31): WBPaper00036735

Structure: PHso2L
Post-embryonic cell of pedigree TL.pap, phasmid sockets.
Identifier: WBbt:0004108
Synonyms: TL.pap
Parent terms: is a post-embryonic cell; is a phasmid socket cell; part of lumbar ganglion left; part of phasmid left sensillum
